Organism: Mus musculus
Source: Enrichr library KOMP2 Mouse Phenotypes 2022
Set type: genes associated with a phenotype
Resource: https://www.mousephenotype.org/

Genes (446):
Abhd17c Abo Abtb1 Acoxl Adgrl3 Adgrl4 Adk Adrb2 Afdn Aff4 Aif1l Prg3 Ak7 Akap13 Aldh9a1 Alg6 Ambn Amelx Ankrd13c Ankrd48 Ap5m1 Apbb2 Apcdd1 Apobec1 Arhgap10
Arhgef2 Arih1 Arih2 Arl16 Art1 Asb1 Asb7 Ascl5 Aspg Atf2 Atf6b Atg14 Atg7 Atn1 Atp1a1 Atp1b1 B2m B4galt5 Baz2a Bbip1 Bex3 Bloc1s6 Bmp6 Brd9 Brwd1
Bst2 Btbd8 Btg1 Bysl C1qtnf1 C2cd3 Cacna2d2 Cand1 Capza1 Carmil3 Casp14 Casp2 Castor1 Ccl28 Cct5 Cd248 Cd5 Cdc7 Cdca7l Cdh11 Celsr1 Cep85l Chchd2 Chchd7 Chd5
Chd6 Chordc1 Chrna2 Chrnd Chst2 Chsy1 Chsy3 Ciao2b Clcnkb Clnk Clock Clptm1 Clrn1 Cluh Cndp2 Cnr1 Cnr2 Cog5 Col17a1 Cox6b1 Cpne7 Cpq Cpvl Cpxm1 Crlf2
Crmp1 Crx Csmd3 Csnk2a2 Cst6 Cxcl17 Cxcr4 Dact2 Dct Ddb1 Ddx6 Dhx8 Dipk2b Dlgap1 Dnajb7 Dnase1l3 Dnmbp Dop1a Dusp8 Dync1li1 Ebf1 Ebf2 Edc3 Eef1d Efcc1
Eif2a Eif2s1 Endog Enkur Entr1 Epha6 Eppin Erlin1 Evc2 Extl3 Fa2h Fads6 Fah Fam124a Fam135a Fam185a Fam53a Fam81a Fbn2 Fbxl3 Fbxo25 Fbxo5 Fer Fgd5 Fgf14
Fgf20 Fgfr1op2 Flt3 Fmo5 Fosb Foxe3 Foxn1 Fsd2 Fubp1 Fzd1 G2e3 Gabrg2 Galnt13 Gapvd1 Garem1 Gas2l1 Gdap1 Gls2 Glyr1 Gna15 Gnaz Gnptab Golph3 Gp2 Gpcpd1
Gpd1 Gpr65 Gpsm1 Grik3 Gsr Gzf1 H2bc4 Hacd1 Hdgfl3 Hif1an Hk3 Hook1 Hook2 Hpdl Hps6 Hs3st3b1 Ifit3 Ifngr1 Ighmbp2 Iglon5 Il17ra Il36rn Ilrun Ing4 Inpp5j
Ipo7 Itgb6 Itpr3 Katnal1 Kcna5 Kcnh6 Kcnh8 Kcnn4 Kdm3a Kdm3b Kif13a Kif16b Kif9 Klhdc2 Klhl1 Klk11 Klk15 Klrk1 Krt27 Krt72 Krtap17-1 L3mbtl3 Lama4 Lamb3 Lamp3
Larp1 Larp6 Lgi3 Lgr6 Tbx1 Lmod3 Lox Lrrc56 Lrrtm1 Lrrtm2 Luc7l Lypd6 Map3k9 Mapkapk3 Marchf3 Mark4 Pcm1 Mc1r Mc3r Meak7 Meis3 Metrn Mettl14 Mfng Mgst2
Mid2 Mink1 Mllt10 Mllt6 Mmp2 Mogat2 Mplkip Mpz Mrap Mrgprx1 Msh3 Mta1 Mtap Mthfd2l Muc5b Naa10 Naa25 Nans Nav1 Nav2 Ncf1 Nck1 Ncoa2 Drg1 Nemp2
Neurl4 Nexmif Nhsl2 Niban1 Niban3 Nkapd1 Nnmt Npas2 Nphp1 Nucb1 Nudt19 Nuggc Odaph Oprl1 Osbp Otogl P3h1 Pabpc5 Padi4 Pan3 Pck2 Pcnp Pcnt Pdcd6ip Pdik1l
Pdk2 Pdlim7 Pdxdc1 Pebp1 Pfkm Pgbd1 Phactr1 Phka1 Phrf1 Pign Pja1 Pja2 Plcb1 Plce1 Plek2 Plekha5 Pllp Pnkp Pof1b Pole2 Polr3d Popdc1 Ppfibp2 Ppil1 Ppl
Prdm5 Prdm8 Prg4 Prr9 Prss21 Prss33 Prss35 Prss55 Psma8 Psmb11 Ptchd4 Ptp4a1 Ptp4a2 Pum1 Pxk Rab2a Rab39b Rad54l2 Ranbp17 Rbm22 Reln Rhbdl1 Rnase1 Rnase13 Rnd2
Rnf135 Rnf14 Rnf168 Rnf43 Rnf5 Rpl12 Rttn Ryk Sack1d Sacs Cd36 Scfd1 Shank1 Shisal1 Shprh Shroom2 Six1 Sla2 Slc10a1 Slc11a1 Slc12a5 Slc17a9 Slc29a3 Slc30a2 Slc30a4
Slc36a1 Slc49a4 Slc9b1 Smg6 Smo Smpdl3a Xdh Sowaha Sox14 Sox21 Sphk1 Spred1 Spred2 Spz1 Srd5a2 Srr Ssr1 Sstr2 Stim1 Syce2 Taco1 Tagln2 Tanc1 Tbc1d20 Tceal3
Tedc1 Thbs2 Timp4 Tiparp Tle4 Tmc7 Tmcc2 Tmem11 Tmem121b Tmem163 Tmem184b Tmem278 Tmem74 Tmprss6 Tnfaip8l1 Tnfrsf11b Tnfrsf1a Tnfsf8 Tnni2 Top2a Tph2 Trak2 Trappc1 Trim16 Trim58
Tspan32 Tyro3 Ube2f Ubl4b Ubtf Uck2 Unc5cl Usp29 Vps13b Vps4a Vrk3 Vstm2a Wdr11 Wdr47 Wdr49 Xaf1 Xk Xpo5 Ywhaz Zc2hc1a Zc3h8

Set: Abnormal Skin Morphology (MP:0002060)
